non-proteinogenic amino acid biosynthetic process
Homo sapiens, Harmonizome dataset GO Biological Process Annotations 2025

Link: http://amigo.geneontology.org/amigo/term/GO:0170043
Set type: biological process
Association: gene-biological process associations from curated gene annotations
Measurement: association by literature curation

Genes (8):
- ALDH18A1 (aldehyde dehydrogenase 18 family member A1)
- ALDH1A1 (aldehyde dehydrogenase 1 family member A1)
- GAD1 (glutamate decarboxylase 1)
- GAD2 (glutamate decarboxylase 2)
- OTC (ornithine transcarbamylase)
- PLOD2 (procollagen-lysine,2-oxoglutarate 5-dioxygenase 2)
- PM20D1 (peptidase M20 domain containing 1)
- SLC38A1 (solute carrier family 38 member 1)
